# GATA6 (GATA binding protein 6)

Organism: Homo sapiens
Source: ChEA3 tissue library, skin
Content: genes co-expressed with the factor in samples of this tissue

Co-expressed genes (300):
ERFE, CNN1, FSCN2, BMP1, OSMR, VEGFA, QSOX1, ZNF469, SERPINH1, SRC, TGFB1, P4HB, FOXA1, TAGLN, IER3, PVR, ARHGEF2, PDLIM7, CDC42EP1, TGFBI, LOXL2, NKX2-8, PDIA3, CD151, ABL1,
PLOD1, FAM120A, GDI1, GJD3, FKBP10, AC234582.1, MAFK, MXRA7, IL6, AFAP1, SYNPO, KCTD5, STC2, COL5A1, LOXL1, POFUT2, PPP1R18, VASP, COL4A1, PANX2, PPP2R5B, GALNT2, DLST, ITGA11, JOSD1,
GARS1, COL4A2, FGFRL1, RRBP1, SLC16A3, ADM2, CUEDC1, MYL9, SPARC, WNT9A, P4HA1, COL1A1, ZFAND3, COL5A3, LRRC59, NXPH4, ZYX, KCTD11, DAPK3, CCN2, MAPKAPK2, SLC39A7, LOX, TMEM184B, ISY1-RAB43,
FAM219A, CHMP4B, ADAMTS15, MAP2K1, AL034550.1, TPD52L2, BARX1, SIX2, IL33R, MYH9, LIF, PYCR1, VAV2, SEC61A1, CTIF, TMED9, TMED7-TICAM2, XPOT, HSPG2, NFKB2, ZNF503, PPP1R14A, ASNS, LLNLR-271C9.1, GNB1,
CDK16, ACTN1, FSTL3, SCYL1, TNFRSF10D, NOMO1, PITPNM1, PXDC1, TRIM8, ERRFI1, NKX2-1, RELA, TGFB2, MYOF, IL17B, ITGA5, CCDC190, CHPF, A4GALT, PFKP, PTK7, SIX5, STX5, TOR1B, NOMO2,
TAGLN2, ZNF865, ERGIC1, NPDC1, ECE1, CLDN7, TSSK5P, NFE2L1, PEA15, SERP1, AARS1, SLC1A5, ELF4, SCAF1, NTN4, YWHAG, PRKACA, RP4-740C4.5, OCRL, YAP1, AHCYL1, EHD1, LRRC8A, BGN, RAB5C,
MAP1LC3B, RARA, TMEM59L, BCAR1, CHSY3, LMF2, FAM50A, PNPLA2, EDIL3, GMDS, ADAMTS12, KLC2, KLF16, PHLDA2, LAMC1, CNTNAP1, CIZ1, BCL9L, TNFRSF10B, HBEGF, ARL14, YKT6, LINC02693, ARL8A, FLNA,
KIRREL1, MPRIP, KDELR2, PTMS, SEL1L3, MN1, MICAL2, GTPBP2, FAM168B, PAX9, ACTG2, EGFL6, ZNF777, CXCL6, ZNF653, LRRC73, DRP2, MGAT4B, SURF4, CREB3L1, PPP3R1, SDF4, CALY, PCDHAC2, TFE3,
GNA11, NUMBL, PLXNB2, FOXS1, GANAB, NUCB1, RCN3, LONP1, MTHFD1L, LASP1, INHBA, RP11-343C2.11, EXT2, NPPB, AP2B1, TPM4, TICAM1, RAB35, PEDS1-UBE2V1, POSTN, RP11-989E6.13, ACHE, PXDN, ELK1, ARHGEF25,
MMP14, NLGN2, CAPN2, SYVN1, FPGS, TNRC18, PPP1R9B, CYMP, APCDD1L, JDP2, MLLT1, TMEM132A, PF4V1, FBN2, AC234582.2, PODN, KRT87P, DACT1, STK39, INPPL1, ZNF664, LMOD1, DAB2IP, ZMYND15, CCL3L1,
SEC16A, GNA12, SERPINE1, HNRNPUL2-BSCL2, COL6A1, ATXN2L, SESN2, CCL3L3, ZNF853, IRGC, SLC39A13, ATN1, PIP5K1A, ATF4, TSLP, RTL9, CDR2, HIF1A, SMOX, GNAI2, ATXN7L3, MYO1C, ADGRA2, KRT7, LRFN4,
CAMTA2, TPBG, MEIOSIN, FSCN1, PTPRN, VGLL2, C11orf24, MARS1, RGS4, DDIT4, SORBS3, ALKAL1, MAFG, PPP2CB, ITGAV, CYP1B1, GS1-304P7.2, SPEG, F8A3, GAS2L2, RP1-130H16.18, SLC25A47P1, COL16A1, PACS1, G6PD
